protein kinase 5 complex
Danio rerio, Gene Ontology annotations

A protein complex that has protein serine/threonine kinase activity; in mammals composed of catalytic subunit CDK5 and regulatory subunits CDK5R1 or CDK5R2. Contrary to its gene symbol, CDK5 is not cyclin-dependent.

Identifier: GO:0016533
Parent terms: is a serine/threonine protein kinase complex
Aspect: cellular component
Evidence codes: IEA electronic annotation

Genes annotated directly (2):
- cdk5r1b (cyclin dependent kinase 5, regulatory subunit 1b (p35)): part of, IEA
- si:dkeyp-92c9.2 (si:dkeyp-92c9.2): part of, IEA
